CD40 (Homo sapiens): relations recorded in curated interaction databases

CD40 interacts with ARFGEF1 (BioGRID) [PMID 33961781]; ARFGEF2 (BioGRID) [PMID 33961781]; ARFGEF3 (BioGRID) [PMID 33961781]; ATP13A1 (BioGRID) [PMID 33961781]; ATP2A3 (BioGRID) [PMID 33961781]; ATR (BioGRID) [PMID 33961781]; ATXN10 (BioGRID) [PMID 33961781]; BAG3 (BioGRID) [PMID 23824909]; BIRC2 (BioGRID/HPRD) [PMID 11562359, 18635759, 20614026, 21041727]; BIRC3 (HPRD) [PMID 11562359, 18635759]; CALR (IntAct/BioGRID) [PMID 17353931]; CAV1 (HPRD) [PMID 14665433]; CBL (BioGRID/HPRD) [PMID 12637493]; CD40LG (DIP/BioGRID/HPRD) [PMID 1280226, 10647992, 23918987]; CHUK (BioGRID) [PMID 20614026]; CIP2A (BioGRID) [PMID 33961781]; CMTM5 (IntAct/BioGRID) [PMID 32296183]; CMTM6 (IntAct/BioGRID) [PMID 32296183, 33961781]; COG1 (BioGRID) [PMID 33961781]; COG2 (BioGRID) [PMID 33961781]; COG3 (BioGRID) [PMID 33961781]; COG4 (BioGRID) [PMID 33961781]; COG5 (BioGRID) [PMID 33961781]; COG6 (BioGRID) [PMID 33961781]; COG7 (BioGRID) [PMID 33961781].
CD40 interacts with COG8 (BioGRID) [PMID 33961781]; CSE1L (BioGRID) [PMID 33961781]; CYB561A3 (IntAct/BioGRID) [PMID 32296183]; DDX3X (BioGRID) [PMID 17353931]; DEFB121 (IntAct/BioGRID) [PMID 32296183]; DIABLO (BioGRID) [PMID 20614026]; DNAAF5 (BioGRID) [PMID 33961781]; DYM (BioGRID) [PMID 33961781]; EBP (IntAct/BioGRID) [PMID 32296183]; EIF2B1 (BioGRID) [PMID 33961781]; EIF2B2 (BioGRID) [PMID 33961781]; EIF2B4 (BioGRID) [PMID 33961781]; EIF2B5 (BioGRID) [PMID 33961781]; ERP44 (IntAct/BioGRID) [PMID 17353931]; EXOC5 (BioGRID) [PMID 33961781]; EXOC7 (BioGRID) [PMID 33961781]; FAF1 (BioGRID) [PMID 24810049]; FAM241A (BioGRID) [PMID 33961781]; FANCD2 (BioGRID) [PMID 33961781]; FBL (IntAct/BioGRID) [PMID 17353931]; FIRRM (BioGRID) [PMID 33961781]; GBF1 (BioGRID) [PMID 33961781]; GCN1 (BioGRID) [PMID 33961781]; GEMIN4 (BioGRID) [PMID 33961781]; GEMIN5 (BioGRID) [PMID 33961781].
CD40 interacts with GEMIN6 (BioGRID) [PMID 33961781]; GEMIN8 (BioGRID) [PMID 33961781]; GPR180 (BioGRID) [PMID 33961781]; HDAC6 (BioGRID) [PMID 33961781]; HEATR1 (BioGRID) [PMID 33961781]; HIP1R (BioGRID) [PMID 33961781]; HOOK3 (BioGRID) [PMID 33961781]; HSPA4 (BioGRID/HPRD) [PMID 12356871]; HSPA8 (BioGRID/HPRD) [PMID 12356871, 32687490]; HTRA2 (BioGRID) [PMID 20614026]; IKBKB (BioGRID) [PMID 20614026]; IKBKG (BioGRID/HPRD) [PMID 18635759, 32041822]; IL4R (BioGRID/HPRD) [PMID 12207328]; INSIG2 (IntAct/BioGRID) [PMID 32296183]; INTS2 (BioGRID) [PMID 33961781]; IPO11 (BioGRID) [PMID 33961781]; IPO13 (BioGRID) [PMID 33961781]; IPO8 (BioGRID) [PMID 33961781]; JAK3 (HPRD) [PMID 9133417, 12207328]; KATNA1 (IntAct) [PMID 17353931]; KIF14 (BioGRID) [PMID 33961781]; LTN1 (BioGRID) [PMID 33961781]; MAL (IntAct/BioGRID) [PMID 32296183]; MAP2K4 (HPRD) [PMID 18635759]; MAP3K1 (BioGRID/HPRD) [PMID 18635759, 32041822].
CD40 interacts with MAP3K7 (HPRD) [PMID 18635759]; MAP3K8 (BioGRID/HPRD) [PMID 15670770]; MFSD5 (IntAct/BioGRID) [PMID 32296183]; MIP (IntAct/BioGRID) [PMID 32296183]; MLST8 (BioGRID) [PMID 33961781]; MON2 (BioGRID) [PMID 33961781]; MS4A1 (BioGRID/HPRD) [PMID 9933087]; MTOR (BioGRID) [PMID 33961781]; MYCBP (IntAct) [PMID 17353931]; NBEAL2 (BioGRID) [PMID 33961781]; NCDN (BioGRID) [PMID 33961781]; NCOA6 (BioGRID) [PMID 10847592]; NHERF1 (BioGRID) [PMID 33961781]; NHERF2 (BioGRID) [PMID 33961781]; NSMAF (HPRD) [PMID 10601289]; NUP160 (BioGRID) [PMID 33961781]; NUP85 (BioGRID) [PMID 33961781]; NUP98 (BioGRID) [PMID 33961781]; OBI1 (BioGRID) [PMID 17353931]; OGT (IntAct) [PMID 17353931]; ORC4 (BioGRID) [PMID 33961781]; PCMT1 (IntAct) [PMID 17353931]; PEX19 (BioGRID) [PMID 33961781]; PIK3CA (BioGRID) [PMID 12637493]; PIK3R1 (BioGRID/HPRD) [PMID 12637493, 21200133].
CD40 interacts with PLP1 (IntAct/BioGRID) [PMID 32296183]; POLR2H (IntAct/BioGRID) [PMID 17353931]; PSMD1 (IntAct) [PMID 17353931]; REEP4 (BioGRID) [PMID 33961781]; RFC5 (IntAct/BioGRID) [PMID 17353931]; RIPK2 (BioGRID/HPRD) [PMID 9642260]; RNF213 (BioGRID) [PMID 33961781]; RNF31 (BioGRID) [PMID 20614026]; RNF4 (BioGRID) [PMID 29180619]; SAAL1 (BioGRID) [PMID 33961781]; SGK1 (IntAct/BioGRID) [PMID 17353931]; SLC30A2 (IntAct/BioGRID) [PMID 32296183]; SLC30A3 (IntAct/BioGRID) [PMID 32296183]; SLC30A7 (IntAct/BioGRID) [PMID 17353931]; SLC39A11 (BioGRID) [PMID 33961781]; SLC39A13 (IntAct/BioGRID) [PMID 32296183]; SLC39A7 (IntAct/BioGRID) [PMID 17353931]; SLC7A1 (IntAct/BioGRID) [PMID 32296183]; SLC7A2 (BioGRID) [PMID 33961781]; SMN1 (BioGRID) [PMID 33961781]; SMN2 (BioGRID) [PMID 33961781]; STAG1 (BioGRID) [PMID 33961781]; STAG2 (BioGRID) [PMID 33961781]; STING1 (BioGRID) [PMID 27716849]; TANK (BioGRID) [PMID 17878343, 26779844].
CD40 interacts with TDP2 (BioGRID/HPRD) [PMID 10764746]; THADA (BioGRID) [PMID 33961781]; TLCD1 (IntAct/BioGRID) [PMID 32296183]; TMEM107 (IntAct/BioGRID) [PMID 32296183]; TMEM128 (IntAct/BioGRID) [PMID 32296183]; TMEM147 (IntAct/BioGRID) [PMID 32296183]; TNPO1 (BioGRID) [PMID 33961781]; TNPO2 (BioGRID) [PMID 33961781]; TNPO3 (BioGRID) [PMID 33961781]; TRAF1 (BioGRID/HPRD) [PMID 9718306, 10411888, 20614026]; TRAF2 (BIND/IntAct/DIP/BioGRID/HPRD) [PMID 9020361, 9168896, 9718306, 9990007, 10206649, 10352240 and 24 more]; TRAF3 (BIND/IntAct/DIP/BioGRID/HPRD) [PMID 7527023, 7530216, 7533327, 7859281, 9168896, 9384571 and 19 more]; TRAF3IP2 (BioGRID/HPRD) [PMID 12089335, 15485634, 24120361]; TRAF4 (BioGRID) [PMID 11562359]; TRAF5 (IntAct/BioGRID/HPRD) [PMID 8790348, 9511754, 9990007, 11562359, 12220533, 20614026 and 3 more]; TRAF6 (BIND/IntAct/BioGRID/HPRD) [PMID 9384571, 9718306, 9990007, 10411888, 12140561, 12220533 and 7 more]; TTI1 (BioGRID) [PMID 33961781]; TTI2 (BioGRID) [PMID 33961781]; TXN (IntAct/BioGRID) [PMID 17353931]; UBE2N (HPRD) [PMID 18635759]; UGGT1 (IntAct/BioGRID) [PMID 17353931]; USP15 (IntAct/BioGRID) [PMID 17353931]; XPO4 (BioGRID) [PMID 33961781]; XPO5 (BioGRID) [PMID 33961781]; XPO6 (BioGRID) [PMID 33961781].
CD40 interacts with XRCC5 (BioGRID/HPRD) [PMID 10514012]; XRCC6 (BioGRID/HPRD) [PMID 10514012].